Organism: Caenorhabditis elegans
Source: WormEnrichr library GO Molecular Function 2018
Set type: genes annotated to a Gene Ontology molecular function

Genes (36):
- egl-44 (TEA domain-containing protein;Transcription enhancer factor-like protein egl-44)
- yap-1 (Yes-associated protein homolog 1)
- kgb-1 (GLH-binding kinase 1)
- wdr-5.1 (WD repeat-containing protein wdr-5.1)
- taf-6.1 (TAF (TBP-associated transcription factor) family;TAF6 C-terminal HEAT repeat domain-containing protein;Transcription initiation factor TFIID subunit 6)
- egl-46 (Transcription factor egl-46)
- cbp-1 (Protein cbp-1)
- swsn-2.2 (SWI/SNF chromatin-remodeling accessory subunit 2)
- ahr-1 (Aryl hydrocarbon receptor protein 1)
- hif-1 (Hypoxia-inducible factor 1;PAS domain-containing protein)
- pop-1 (Protein pop-1)
- hlh-15 (Helix-loop-helix protein 15)
- taf-12 (Transcription initiation factor TFIID subunit 12)
- lin-42 (PAS domain-containing protein;Period protein homolog lin-42)
- lin-40 (DIOX_N domain-containing protein;ELM2 domain-containing protein)
- ref-2 (Zinc finger transcription factor ref-2)
- taf-6.2 (TAF6 C-terminal HEAT repeat domain-containing protein)
- hda-1 (Histone deacetylase 1)
- lin-12 (lin-12/Notch intracellular domain)
- math-33 (Ubiquitin carboxyl-terminal hydrolase 7)
- ubc-9 (SUMO-conjugating enzyme UBC9)
- aha-1 (Aryl hydrocarbon receptor nuclear translocator homolog)
- daf-8 (Smad protein daf-8)
- gei-17 (E3 SUMO-protein ligase gei-17)
- glp-1 (glp-1/Notch intracellular domain)
- ham-3 (SWI/SNF chromatin-remodeling accessory subunit 1)
- ztf-17 (Zinc finger transcription factor family protein 17)
- ldb-1 (LIM domain-binding protein 1;LIM interaction domain-containing protein)
- lin-35 (Retinoblastoma-like protein homolog lin-35)
- F22G12.4 (ANK_REP_REGION domain-containing protein;FYVE-type domain-containing protein)
- T07F8.4 (ELM2 domain-containing protein)
- F10E7.11 (ELM2 domain-containing protein)
- egl-27 (Egg-laying defective protein 27;GATA-type domain-containing protein)
- unc-30 (Homeobox domain-containing protein;Homeobox protein unc-30)
- bar-1 (Beta-catenin/armadillo-related protein 1)
- hsp-4 (Endoplasmic reticulum chaperone BiP homolog;Heat shock 70 kDa protein D)

Gene list: RNA polymerase II transcription factor binding (GO:0001085)
